heparin cofactor II deficiency
Homo sapiens, Alliance of Genome Resources disease annotations

A thrombophilia characterized by increased risk of thromboembolism that has material basis in heterozygous mutation in the HCF2 gene on chromosome 22q11.21.

Identifier: DOID:0111901
Synonyms: HCF 2 deficiency; HCF2 deficiency; HCF II deficiency; SERPIND1-RELATED CONDITION; susceptibility to thrombophilia due to heparin cofactor II deficiency; THPH10
Parent terms: is a autosomal dominant disease; is a thrombosis; is a thrombophilia
Evidence codes: IAGP association of genotype and phenotype

Associated genes (1):
- SERPIND1 (serpin family D member 1): implicated, IAGP
